# ZFP69 (ZFP69 zinc finger protein)

Organism: Homo sapiens
Source: ChEA3 tissue library, colon
Content: genes co-expressed with the factor in samples of this tissue

Co-expressed genes (300):
TNNT3, PLAAT5, AC002985.3, SFTPD, IRX6, RAP1A, ANGPTL5, PNLIPRP3, CTD-2026G22.1, RP11-169K16.8, RP11-40G16.1, RP11-497J7.2, INMT-MINDY4, SLN, CDC27P2, RP3-369A17.6, MAP7D1, CIDEA, CASQ1, CCDC178, CTD-2510F5.6, DRC1, OLFM3, SMIM43, CASTOR1,
GKAP1, ZNF222, VIT, ASIP, CTD-2616J11.11, SLC5A7, HFM1, BEND5, CES1P1, LOXHD1, PSD, JAKMIP1, RASGEF1C, FXYD6-FXYD2, THPO, MYL6, GYPA, CHURC1-FNTB, FABP4, ODAM, SYN1, NSMCE1, BST2, MARCHF10, CD5L,
TNNI2, S100A6, CTSF, CHST10, PPP3CB, CD81, SCN4A, YBX3, KRABD1, C7, CCDC154, COX7A1, ANP32B, CALD1, GARIN1B, RP11-793H13.10, TCEA2, PPP1R14A, ZFP91-CNTF, MTCL3, VAMP4, AQP7P3, AQP7P2, ARPC4-TTLL3, DHX40P1,
MYL2, ZNF833P, RALYL, ABCB7, CYP4B1, RBAK-RBAKDN, WASHC3, C1orf54, DRC11, RP11-15K19.2, EIF2B3, UPF2, FBXL5, RP11-641A6.5, TRIM34, CATSPER3, DRP2, CDO1, UFSP2, ZMAT2, RTF2, SCNN1D, CASC3, TAC1, CHD3,
RHOA, THSD7B, PDE1A, HOXD3, KRABD3, SNHG28, TRIM63, ZNF239, COP1, TRAV8-2, EVC2, PPP1R12C, CCDC181, MPL, FAM13C, SAXO4, PRPH, HTRA1, AQP7P4, CDC16, CFAP61, MBIP, PKIG, NAE1, DLGAP3,
ZNF260, ZBTB14, PPP1R3F, TOR1AIP1, STX4, RAMP1, AC008074.1, KLHDC9, SDCBP, ART5, ARHGEF25, SPAG7, SEC62, RALBP1, EBF3, RPS16, INTS9, MLH1, PRUNE1, ZNF182, FHL1, CCDC136, DCP1B, KCNIP3, DUSP26,
STIMATE-MUSTN1, PCGF2, CCDC102A, LPCAT2, SUMO1P4, GMPR, ABCC8, CANX, GSPT2, RNF167, NRAP, CPQ, CTF1, GRIK5, USP48, MYRIP, ING4, LRRC23, LIX1L, RAB3IL1, GALNT15, CYP2T1P, NRG2, PSME1, COPS2,
KAT8, AIMP1, RAB23, EVA1A, METTL4, MSL3, TMEM255A, OPTN, TRAPPC13, MTIF3, GID4, DYDC1, LGALS12, ZNF256, TLE5, RMP64, CIRSR, PALM2AKAP2, F8, CCDC92, IL11RA, SNTA1, SNRPD2, ADGRB3, ZCWPW1,
VIP, HOXD8, CABYR, DENND5A, RP11-434D12.1, FAM229B, TSKS, VPS45, RIOK2, MYOT, PPP1R21, NAA80, SNX2, KIF2A, AURKC, PTPN12, CCNA1, HS3ST2, MTUS2, CRYZ, NUP88, METTL9, ZNF461, FEZ2, SENP1,
SUPT20H, TMTC1, VCP, MBD4, ATXN10, CLCN4, KLHL13, ZNF140, LOXL3, BAG2, OTUD5, PTPRA, SOBP, RP11-507K12.1, TMEM59, DIRC3, VASP, B3GALNT1, SLC26A10P, NSMCE4A, CORO2B, DMRTA2, RNF214, ALKAL2, ANO2,
KLHDC1, CSDE1, DCTN2, ENOX1, PTH1R, FMO2, KIF7, CREB3, ATOX1, ZSCAN26, CAP2, LENG1, ABHD4, RP11-343C2.11, DZIP1, CTNNAL1, EBF2, ELMO2, TDRD3, PLS3, ANGPTL4, SLC9B2, SMC2, ZNF135, MRPL39,
LBR, GEM, CLGN, ATP10A, PTS, LARP7, UBLCP1, CFAP36, GABRA3, GYG2, PDE6B, HDX, PXK, KAT14, RPGR, UROD, MSANTD3-TMEFF1, PQBP1, DNAJA2, INTS10, ZC3H13, TBC1D13, CHURC1, TENM3, SNCG
